Organism: Saccharomyces cerevisiae S288C
Source: Saccharomyces Genome Database phenotype annotations

Genes whose perturbation gives this phenotype (1):
- MET4 (Met4p): activation, classical genetics, methionine (10mM), large increase in homoserine content at 24 hours in cells treated with 10 mM methionine PMID:42236438

Phenotype: chemical compound accumulation: increased (homoserine)
Parent terms: is a chemical compound accumulation: increased
